# PMC4640532-pone.0142570.s002.xlsx-up Shared DEG 371-Unnamed 2

Organism: Homo sapiens
Source: Enrichr library Rummagene signatures
Set type: gene sets mined from supplementary tables of open-access papers
Resource: https://rummagene.com/

Labelled up (309):
AASS, ABCA1, ABCG1, ACSL1, ACSS1, ADAMTS5, ADGRL4, AFF1, AFF4, ALPK1, ALS2CL, ANO5, ANTXRL, ANXA5, APBB2, AQP1, AQP3, AR, AREG, ARFGEF3, ARHGAP10, ARHGAP12, ARHGEF26, ARHGEF28, ARID5B,
ARL4A, ARRDC2, ASAH1, ATF3, ATP9A, BACH1, BCAS1, BCL2, BNIP3, BTBD3, C8orf44-SGK3, CACNA1D, CAMK1D, CAPN9, CAV2, CAVIN1, CAVIN3, CD28, CD36, CD9, CDCP1, CDH5, CEBPB, CEMIP, CEP170B,
CFLAR, CGNL1, CHMP4C, CIDEA, CISH, CLDN1, CLMN, COBLL1, COL17A1, CPEB4, CREG1, CRPPA, CSGALNACT1, CSGALNACT2, CTSL, CTSV, CUEDC1, CUTA, CX3CL1, CYP2D6, CYP2D7, DAPK2, DENND4C, DGKH, DNMBP,
DOCK1, DUSP15, DUSP8, EDA, EDN2, EGFR, ENC1, EPB41L5, ERICH3, ESRP2, ETS2, EVX2, EXPH5, F13A1, FAM110C, FAM117B, FAM135A, FAM13A, FBXO30, FBXO32, FGD5, FGFR2, FNBP1L, FOXO3, FRMD4B,
GALNT15, GALNT3, GATA3, GCNT4, GCNT7, GHR, GJA5, GLUL, GNPTAB, GPD1L, GPR162, GPR34, GRAMD1B, GUCA2B, HELB, HERC3, HID1, HOMER2, HPGD, IDH1, IFIH1, IGF1, IL1R1, INPP4A, INPP5F,
IRF6, ITGB4, ITGB6, JAG1, KALRN, KAT2B, KAT6B, KCNJ15, KIF13B, KLF12, KLF15, KLF3, KREMEN1, LAMA3, LAMP1, LECT2, LGMN, LGR5, LLGL2, LMO7, LRRC1, LY75, LY75-CD302, LY86, LYG2,
LYST, MADCAM1, MAP3K13, MAPKAPK3, MC5R, MCF2, MLLT6, MN1, MOCS1, MRTFB, MSX2, MTSS1, MTUS2, MYO10, MYO1D, MYOC, NBEAL1, NCKAP1, NDRG1, NEXMIF, NFIL3, NHS, NIBAN2, NIPAL2, NOTCH1,
NRIP1, NTN4, OTUD1, OTULIN, PAM, PCGF3, PCMTD1, PDE5A, PDE7B, PDK4, PDLIM4, PELI2, PIK3IP1, PIK3R1, PIKFYVE, PIM3, PKP3, PKP4, PLA2G15, PLAGL1, PLEK2, PLEKHA5, PLEKHM3, PLOD2, PLPP2,
PLXNB1, PPARA, PPL, PRKCQ, PRLR, PRR5L, PRRG1, PSD3, PTDSS2, PTPN14, PTPRK, PTPRM, PYGO1, RAI14, RALGPS1, RAPGEF5, RARB, RASD1, RASGRF2, RASSF6, RBMS1, RFLNA, RGS12, RGS9, RHOU,
RHPN2, RHPN2P1, RICTOR, RIN2, RNF144A, RNF208, ROS1, RUNX1T1, SCARB2, SCEL, SEMA5B, SERPINB10, SESN1, SGK1, SGK3, SH3BP2, SH3BP4, SH3GL2, SH3PXD2B, SHROOM2, SIGIRR, SIX4, SLA, SLC25A19, SLC34A2,
SLC4A11, SLC5A3, SLC5A8, SLC6A2, SLITRK2, SNTB1, SPTSSB, SSBP2, ST8SIA1, ST8SIA4, STEAP2, SVIL, SYT12, SYT16, TBC1D1, TCEA3, TGFBR3, TGM2, THEMIS, TJP1, TJP2, TMBIM1, TMC7, TMEM116, TMEM37,
TMEM59, TMEM86A, TNFAIP3, TNFRSF11B, TNFRSF25, TNFRSF4, TOR3A, TRAF3IP2, TRANK1, TRIM25, TRIO, TRPS1, TRPV2, TSPAN8, TTC28, TTPA, UBASH3A, UGP2, UMODL1, USP6NL, VDAC1, VGLL1, VWA1, WDFY3, WLS,
WSCD1, WWC2, WWP1, WWTR1, XDH, ZBTB16, ZBTB42, ZNF618, ZNFX1

Study: PMC4640532
